Gene list: Gastrointestinal Neoplasms
Species: Homo sapiens
Database: Enrichr library PhenGenI Association 2021
Set type: genes mapped to variants associated with a trait
Resource: https://www.ncbi.nlm.nih.gov/gap/phegeni

Genes (131):
- ACTG1P14 (actin gamma 1 pseudogene 14)
- ADGRD2 (adhesion G protein-coupled receptor D2)
- AEBP1 (AE binding protein 1)
- AGK (acylglycerol kinase)
- ANGPT1 (angiopoietin 1)
- ARHGAP28 (Rho GTPase activating protein 28)
- ATP1B2 (ATPase Na+/K+ transporting subunit beta 2)
- ATXN7L3B (ataxin 7 like 3B)
- C10orf67 (chromosome 10 open reading frame 67)
- CASP12 (caspase 12 (gene/pseudogene))
- CASP8 (caspase 8)
- CCDC117 (coiled-coil domain containing 117)
- CCNT2 (cyclin T2)
- CCNT2-AS1 (CCNT2 antisense RNA 1)
- CDKN2A (cyclin dependent kinase inhibitor 2A)
- CDKN2B (cyclin dependent kinase inhibitor 2B)
- CDKN2B-AS1 (CDKN2B and CDKN2A antisense cis and trans regulatory RNA 1)
- CHEK2 (checkpoint kinase 2)
- CHST2 (carbohydrate sulfotransferase 2)
- CMC1 (C-X9-C motif containing 1)
- COL6A3 (collagen type VI alpha 3 chain)
- COMMD5 (COMM domain containing 5)
- COX6CP1 (cytochrome c oxidase subunit 6C pseudogene 1)
- CUL3 (cullin 3)
- DCTD (dCMP deaminase)
- DOCK10 (dedicator of cytokinesis 10)
- DOCK5 (dedicator of cytokinesis 5)
- DPM3 (dolichyl-phosphate mannosyltransferase subunit 3, regulatory)
- DYNLL1P7 (dynein light chain LC8-type 1 pseudogene 7)
- EBF3 (EBF transcription factor 3)
- EFNA1 (ephrin A1)
- ELK3 (ETS transcription factor ELK3)
- EOMES (eomesodermin)
- EPHB1 (EPH receptor B1)
- FEM1AP3 (fem-1 homolog A pseudogene 3)
- FLACC1 (flagellum associated containing coiled-coil domains 1)
- FMN1 (formin 1)
- GBA1LP (glucosylceramidase beta 1 like, pseudogene)
- GJA5 (gap junction protein alpha 5)
- GJA8 (gap junction protein alpha 8)
- HAL (histidine ammonia-lyase)
- HHLA1 (HHLA1 neighbor of OC90)
- HLA-DPA3 (major histocompatibility complex, class II, DP alpha 3 (pseudogene))
- HLA-DPB2 (major histocompatibility complex, class II, DP beta 2 (pseudogene))
- HLA-DQA2 (major histocompatibility complex, class II, DQ alpha 2)
- HMGN2P18 (high mobility group nucleosomal binding domain 2 pseudogene 18)
- HNRNPA1P20 (heterogeneous nuclear ribonucleoprotein A1 pseudogene 20)
- HNRNPA1P38 (heterogeneous nuclear ribonucleoprotein A1 pseudogene 38)
- HSCB (HscB mitochondrial iron-sulfur cluster cochaperone)
- HSPA8P16 (heat shock protein family A (Hsp70) member 8 pseudogene 16)
- KALRN (kalirin RhoGEF kinase)
- KCNC2 (potassium voltage-gated channel subfamily C member 2)
- KLHL24 (kelch like family member 24)
- KLHL6 (kelch like family member 6)
- KRTCAP2 (keratinocyte associated protein 2)
- LHX5 (LIM homeobox 5)
- LINC01081 (long independently transcribed non-coding RNA 1081)
- LINC01082 (long independently transcribed non-coding RNA 1082)
- LINC01234 (long independently transcribed non-coding RNA 1234)
- LINC01511 (long independently transcribed non-coding RNA 1511)
- LINC02888 (long independently transcribed non-coding RNA 2888)
- LOC101927998
- LOC101929596
- LOC102724964
- LSM3P2 (LSM3 pseudogene 2)
- MAT2B (methionine adenosyltransferase 2 non-catalytic beta subunit)
- MIOS (meiosis regulator for oocyte development)
- MIR1302-7 (microRNA 1302-7)
- MIR3667 (microRNA 3667)
- MIR3667HG (MIR3667 host gene)
- MIR492 (microRNA 492)
- MIR548AD (microRNA 548ad)
- MIR7849 (microRNA 7849)
- MTCO3P1 (MT-CO3 pseudogene 1)
- MUC1 (mucin 1, cell surface associated)
- NCAPD2 (non-SMC condensin I complex subunit D2)
- NPM1P28 (nucleophosmin 1 pseudogene 28)
- OPRK1 (opioid receptor kappa 1)
- PA2G4P5 (proliferation-associated 2G4 pseudogene 5)
- PBX2P1 (PBX homeobox 2 pseudogene 1)
- PLCE1 (phospholipase C epsilon 1)
- PLCE1-AS1 (PLCE1 antisense RNA 1)
- POLD2 (DNA polymerase delta 2, accessory subunit)
- POU4F2 (POU class 4 homeobox 2)
- PPP2R3A (protein phosphatase 2 regulatory subunit B''alpha)
- PTF1A (pancreas associated transcription factor 1a)
- PTPRM (protein tyrosine phosphatase receptor type M)
- RAC1P6 (Rac family small GTPase 1 pseudogene 6)
- RNA5SP348 (RNA, 5S ribosomal pseudogene 348)
- RNF32-DT (RNF32 divergent transcript)
- RPL12P7 (ribosomal protein L12 pseudogene 7)
- RPL21P59 (ribosomal protein L21 pseudogene 59)
- RPL21P79 (ribosomal protein L21 pseudogene 79)
- RPL35AP15 (ribosomal protein L35a pseudogene 15)
- RPL4P5 (ribosomal protein L4 pseudogene 5)
- RPL5P35 (ribosomal protein L5 pseudogene 35)
- RPS15P6 (ribosomal protein S15 pseudogene 6)
- RPS17P2 (ribosomal protein S17 pseudogene 2)
- RPSAP40 (ribosomal protein SA pseudogene 40)
- SHH (sonic hedgehog signaling molecule)
- SLC25A5P2 (solute carrier family 25 member 5 pseudogene 2)
- SLC50A1 (solute carrier family 50 member 1)
- SNAPC3 (small nuclear RNA activating complex polypeptide 3)
- SNX29 (sorting nexin 29)
- SPINT3 (serine peptidase inhibitor, Kunitz type 3)
- TBX3 (T-box transcription factor 3)
- TCF7L1 (transcription factor 7 like 1)
- TFEC (transcription factor EC)
- TMPRSS2 (transmembrane serine protease 2)
- TNFRSF17 (TNF receptor superfamily member 17)
- TRAK2 (trafficking kinesin protein 2)
- TRERF1 (transcriptional regulating factor 1)
- TRI-TAT2-1 (tRNA-Ile (anticodon TAT) 2-1)
- TRIM46 (tripartite motif containing 46)
- TUBA3C (tubulin alpha 3c)
- UBA52P7 (ubiquitin A-52 residue ribosomal protein fusion product 1 pseudogene 7)
- UBASH3A (ubiquitin associated and SH3 domain containing A)
- UNC13C (unc-13 homolog C)
- UST (uronyl 2-sulfotransferase)
- WFDC8 (WAP four-disulfide core domain 8)
- XBP1 (X-box binding protein 1)
- YWHAZP3 (tyrosine 3-monooxygenase/tryptophan 5-monooxygenase activation protein zeta pseudogene 3)
- ZFP1 (ZFP1 zinc finger protein)
- ZFP36L1 (ZFP36 like 1 zinc finger CCCH-type)
- ZFP36L2 (ZFP36 like 2 zinc finger CCCH-type)
- ZNF250 (zinc finger protein 250)
- ZNF34 (zinc finger protein 34)
- ZNF517 (zinc finger protein 517)
- ZNF7 (zinc finger protein 7)
- ZNF71 (zinc finger protein 71)
- ZNRF3 (zinc and ring finger 3)
